# progressive myoclonus epilepsy

Organism: Drosophila melanogaster
Source: Alliance of Genome Resources disease annotations
Evidence codes: IEA electronic annotation

A variable age at onset electroclinical syndrome characterized by a relentlessly progressive disease course until death.

Associated genes (8):
- Sema2b (Semaphorin 2b): implicated via orthology, IEA based on SEMA6B (Hsa)
- Membrin (membrin): implicated, CEA (M{UAS-Membrin.K166del.FLAG}unspecified) PMID:28978487; CEA (M{UAS-Membrin.G147W.FLAG}unspecified) PMID:28978487
- Snmp2 (Sensory neuron membrane protein 2): implicated via orthology, IEA based on Scarb2 (Mmu)
- key (kenny): marker via orthology, IEA based on OPTN (Hsa)
- Sema1b (Semaphorin 1b): implicated via orthology, IEA based on SEMA6B (Hsa)
- Sema2a (Semaphorin 2a): implicated via orthology, IEA based on SEMA6B (Hsa)
- Snmp1 (Sensory neuron membrane protein 1): implicated via orthology, IEA based on Scarb2 (Mmu)
- fs(2)ltoPP43 (female sterile (2) ltoPP43): implicated via orthology, IEA based on SLC7A6OS (Hsa)

Further genes annotated to more specific terms (12):
CG13287, CG3021, CG8833, esn, Glys, Gug, Lam, LamC, pk, PolG1, Shaw, Shawl

Identifier: DOID:891
Synonyms: atypical inclusion body disease; atypical inclusion-body diseases; Biotin-Responsive Encephalopathies; Biotin Responsive Encephalopathy; Familial Progressive Myoclonic Epilepsy; May White syndrome
Parent terms: is a variable age at onset electroclinical syndrome; is a Myoclonic Epilepsies
Child terms with annotated genes: dentatorubral-pallidoluysian atrophy (1); sensory ataxic neuropathy, dysarthria, and ophthalmoparesis (1); progressive myoclonus epilepsy 4 (2); progressive myoclonus epilepsy 10 (1); progressive myoclonus epilepsy 3 (1); progressive myoclonus epilepsy 7 (2); progressive myoclonus epilepsy 6 (1); progressive myoclonus epilepsy 9 (2); MERRF Syndrome (1); Lafora disease (1); Unverricht-Lundborg syndrome (2)
